Disease: Charcot-Marie-Tooth disease axonal type 2V
Species: Rattus norvegicus
Database: Alliance of Genome Resources disease annotations
Description: A Charcot-Marie-Tooth disease type 2 that has material basis in heterozygous mutation in the NAGLU gene on chromosome 17q21.
Identifier: DOID:0110178
Synonyms: autosomal dominant Charcot-Marie-Tooth disease type 2V; CHARCOT-MARIE-TOOTH DISEASE, AXONAL, AUTOSOMAL DOMINANT, TYPE 2V; Charcot-Marie-Tooth disease type 2V; Charcot-Marie-Tooth neuropathy, type 2V; CMT2V
Parent terms: is a Charcot-Marie-Tooth disease type 2; is a autosomal dominant disease
Evidence codes: IEA electronic annotation

Associated genes (1):
- Naglu (N-acetyl-alpha-glucosaminidase): implicated via orthology, IEA based on NAGLU (Hsa)
